# negative regulation of fatty acid metabolic process

Organism: Homo sapiens
Source: Harmonizome dataset GO Biological Process Annotations
Set type: biological process
Association: gene-biological process associations from curated gene annotations
Measurement: association by literature curation

Any process that stops, prevents, or reduces the frequency, rate or extent of the chemical reactions and pathways involving fatty acids. (Gene Ontology, GO_0045922)

Genes (17):
INSIG2 WDTC1 APOC1 INS AKT1 TRIB3 SIRT4 PLIN5 INSIG1 UGT1A8 ACADL ACADVL SIRT1 ACACB CNR1 APOC3 BRCA1

Link: http://amigo.geneontology.org/amigo/term/GO:0045922
